increased gonadal fat pad weight
Mus musculus (genes given as human orthologs), Harmonizome dataset MPO Gene-Phenotype Associations

greater than average weight of the encapsulated adipose tissue associated with the ovaries or testes (Mammalian Phenotype Ontology, MP_0009285)

Link: http://www.informatics.jax.org/searches/Phat.cgi?id=MP:0009285
Set type: phenotype
Association: gene-phenotype associations from phenotyping studies of knockout mice
Measurement: association by various assays depending on phenotype

Genes (20):
CSPG4, FGF21, PYY, MMP19, GPR12, PNPLA2, CYP19A1, ASIP, SLC30A5, INSIG1, ESR1, PPARA, OMA1, POMC, IL1R1, CSF2, NPY1R, AQP7, SELENOM, ATXN2
